# Hyperacusis

Organism: Homo sapiens
Source: Harmonizome dataset DisGeNET Gene-Phenotype Associations
Set type: phenotype
Association: gene-phenotype associations curated from genetic association studies
Measurement: genetic association by data aggregation from genome-wide association and other genetic association studies

Over-sensitivity to certain frequency ranges of sound. (Human Phenotype Ontology, HP_0010780)

Genes (20):
BAZ1B, GTF2IRD1, DEAF1, GTF2I, CNTN6, LIMK1, GLB1, MLXIPL, FLII, ELN, IQSEC2, TBL2, CNTN5, HEXA, GM2A, RFC2, RAI1, SGPL1, MORC2, CLIP2

Link: https://www.disgenet.org/browser/0/1/0/C0034880
